# Macrophage, Lymphoid tissue, Melanoma

Organism: Homo sapiens
Source: CellMarker 2.0
Tissue: Lymphoid tissue
Condition: Melanoma

Marker genes (3):
- CD14 (CD14 molecule): experiment (PMID 34083791)
- FCGR1A (Fc gamma receptor Ia): experiment (PMID 34083791)
- FCGR1BP (Fc gamma receptor Ib, pseudogene): experiment (PMID 34083791)

Cell Ontology: CL:0000235
Papers: Spatial transcriptomics at subspot resolution with BayesSpace. Nature biotechnology 2021 (PMID 34083791)
